Organism: Homo sapiens
Source: Harmonizome dataset Phosphosite Textmining Biological Term Annotations
Set type: biological term
Association: protein-biological term associations by occurrence of biological term in abstracts of publications describing phosphosite on protein
Measurement: association by text-mining

Genes (90):
WWOX, COX5A, CYCS, BAK1, TP53, HSPB6, STAT3, DNM1L, APBB2, BCL2L11, MAPK10, PTK2, STAR, ATF2, MYL12B, COX4I1, FDX1, CDK1, MAPK14, PRL, BCL2, SFN, AHR, RAC1, CHEK2,
COX5B, HSPB1, CD3G, NOS3, MAPK1, CDC25C, AKT1, TRPV4, PDHA1, NOS1, MCL1, MAPK8, NR3C1, VDAC1, YWHAZ, CYP19A1, EGFR, MT-CO2, NCF4, CFL1, MAP2K1, MAPK3, GSK3B, HMOX1, CRYAB,
CYP2E1, POLR2A, JUN, BNIP3, PPP1CA, BCL2L1, CASP2, MAP3K5, BAD, ATM, APAF1, CREB1, ARNT, LCK, MAP2K2, NOL3, PRKAA1, H2AX, PRKAA2, MBD4, RXRA, CYP17A1, RPS6KB1, NR1I2, COX7C,
STMN1, SHC1, IRS1, BAX, CYP3A4, MAP3K11, GSK3A, CASP9, RPS6KA1, ETS1, STAT1, HSP90AB1, NCF1, AKT2, PRKCD

Set: cytochrome
Enables the directed movement of electrons within the noncyclic electron transport pathway of photosynthesis. (Gene Ontology, GO_0045157)
